aciduria
Mus musculus (genes given as human orthologs), Harmonizome dataset MPO Gene-Phenotype Associations

Ecretion of urine with an acid pH. (Human Phenotype Ontology, HP_0012072)

Link: http://www.informatics.jax.org/searches/Phat.cgi?id=MP:0010028
Set type: phenotype
Association: gene-phenotype associations from phenotyping studies of knockout mice
Measurement: association by various assays depending on phenotype

Genes (38):
ACADL, ACADS, AGA, AKR1A1, APRT, BCAT2, CDK4, CLCN5, CLTRN, CTH, DBT, FAH, GCDH, GSTZ1, HADH, HAL, HGD, HNF1A, INSR, KLF15, MMUT, MOCS1, NEUROD1, OAT, OTC,
PCBD1, PCCA, SLC13A2, SLC16A10, SLC22A5, SLC23A1, SLC25A19, SLC3A1, SLC6A18, SLC6A19, SLC7A7, SLC7A9, SOD2
